# Rpd3/hda1 lysine deacetylases (RPD3-HDA1)

Organism: Drosophila melanogaster
Source: FlyBase gene groups

Members (5):
HDAC1 HDAC6 HDAC11 HDAC4 HDAC3

Identifier: FBgg0000279
Parent terms: subgroup of Carbon-nitrogen hydrolases of linear amides (CNHLA)
